Organism: Homo sapiens
Source: DisGeNET, all sources
Class: Sign or Symptom

Score 0.3 or more (1):
- MECP2 (methyl-CpG binding protein 2)

Score below 0.1, mostly text-mined (5):
- SCARB2 (scavenger receptor class B member 2)
- NEU1 (neuraminidase 1)
- CSTB (cystatin B)
- SGCE (sarcoglycan epsilon)
- REM1 (RRAD and GEM like GTPase 1)

Disease: Myoclonus, Action
UMLS: C0751354
